Disease: multiple epiphyseal dysplasia 5
Species: Caenorhabditis elegans
Database: Alliance of Genome Resources disease annotations
Description: A multiple epiphyseal dysplasia that has material basis in heterozygous mutation in the MATN3 gene on chromosome 2p24.
Identifier: DOID:0070299
Synonyms: BHMED; bilateral hereditary microepiphyseal dysplasia; EDM5; multiple epiphyseal dysplasia, MATN3-related; MULTIPLE EPIPHYSEAL DYSPLASIA TYPE 5
Parent terms: is a autosomal dominant disease; is a multiple epiphyseal dysplasia
Evidence codes: IEA electronic annotation

Associated genes (1):
- mua-3 (Transmembrane cell adhesion receptor mua-3): implicated via orthology, IEA based on MATN3 (Hsa), Matn3 (Mmu)
